# positive regulation of brown fat cell proliferation (GO:0070349)

Organism: Mus musculus
Source: miEAA, GO Annotations indirect mature

microRNAs (5):
mmu-miR-344e-3p, mmu-miR-344d-3p, mmu-miR-203-3p, mmu-miR-466l-3p, mmu-miR-410-3p
